GO0030157 pancreatic juice secretion
Homo sapiens, miEAA, miRWalk GO mature

microRNAs (10):
hsa-miR-10a-5p, hsa-miR-1260b, hsa-miR-193b-3p, hsa-miR-23b-3p, hsa-miR-320a-3p, hsa-miR-335-5p, hsa-miR-421, hsa-miR-423-3p, hsa-miR-744-5p, hsa-miR-92b-3p
